ZNF681 (zinc finger protein 681)
Homo sapiens, ChEA3 tissue library, hematopoietic

Content: genes co-expressed with the factor in samples of this tissue

Co-expressed genes (300):
TRBV20-1, MSS51, ZNF836, ACVR2B, OR2W6P, MCF2L2, FAAP20, AACS, FLT3LG, RPL23AP23, CYP4F62P, ZSCAN30, ACSM2B, SAG, NR1I3, PIF1, ARHGAP15, PTGES3L, TMPRSS7, JHY, CADPS, RP11-849H4.2, CATSPERG, CTRC, PKD1L2,
AVIL, CYB5R5, MPV17L, CTC-451P13.1, TMEM156, AC156455.2, AC079741.2, NYAP2, AC000367.1, AGTPBP1, ZNF702P, AP4S1, AC025335.1, MYO15A, NBPF15, KCNG4, AL691477.1, PNLIPP1, SNUPN, ZBTB8B, PINLYP, RP11-118E9.1, RPS6KL1, ZNF500, SSTR2,
C8orf34, FAR2P4, LA16C-60G3.8, IL21, EFCAB3, ADAMTSL3, RP4-612B15.2, MOBP, RP4-738P15.4, RP11-536C10.12, KRT125P, C5orf52, AC009120.8, RP11-204C16.4, CCDC185, SYTL2, PRR23B, RP11-136I13.2, RP11-173A6.2, RP11-180P8.5, RP4-592A1.4, HAMP, NUPR1, RP11-115A15.4, PTPRB,
TUFT1, RP11-440J4.2, TPMTP4, OR2W4P, TMEM266, RP11-235D19.2, CTB-159G17.3, COL20A1, OR2AO1P, ARSH, CDY4P, SPIRE2, LINC02693, PKNOX1, TLCD2, ZNF320, RP11-14N4.1, OR7D2, C7orf33, SLC16A4, TACC1P1, PPP5D1P, UGGT2, RP11-883G10.1, ATP6V0D2,
ZNF843, FAM3A, RBFA, RP11-93H10.1, AL590763.5, KCNK4, APELA, MYORG, CYP4F8, GPR83, STOML1, CTC-539A10.7, TSPAN10, ZCWPW2, LRRC34P1, RAD51D, ZNF385C, FAM228B, ZNF813, LTO1, RP11-626I20.1, DBF4P1, ETFBKMT, DUXAP9, SOCS2P2,
CCDC144CP, LRRN4CL, PCDHB1, ZNF382, RP11-286N22.8, CNDP1, SHISAL2A, TEX9, CHST12, METTL9, ATP10B, ABCC6, RP11-536C10.3, PLPP2, NPFFR1, RP11-321E2.2, CYP1A2, BAIAP2L1, FGF13, F13B, MALL, RP11-1348G14.1, STAP2, CTB-167G5.6, PTGIR,
PCDHA9, RP11-548K12.1, SUMO1P3, MARCKSL1P2, FBXO27, FBXO48, GGT6, FOXP2, ZNF554, SCRG1, GEMIN6, SLC25A45, RP11-333E13.4, ZNF273, ZNF793, DSG3, RP11-153I24.5, OPRD1, HCAR1, IZUMO1, UNC80, IGHVII-30-43, NICN1, MGAT4C, GLRA3,
BCAS4, RP11-307A17.2, SLC3A1, TPD52L1, C3orf70, STK3, KCNH6, TRIM73, FAM221A, NOS1, RBM22P2, INSL6, DMWD, HMGB1P39, SIGLEC27P, DEFB105A, ZFR2, CDC20B, PSMB11, RIMS2, ZNF774, ADGRF1, ANKRD45, STRA6, SLC22A25,
IDO2, CCR4, SYT12, FITM2, ZNF716, TINAGL1, TMEM192, MARVELD3, NELFA, ABCA9, CYP4F11, DMC1, ZNF670-ZNF695, SLC14A2, VGLL3, ZNF519, OPA3, MORN4, SOX13, SLC19A3, OR9Q1, ZNF471, TMEM79, PDE4C, ZNF556,
TLCD3B, SCIN, TCF23, MIOX, AC144838.2, HTR3B, RP11-177B4.1, DRAXIN, CA5A, NUGGC, AC008072.1, KCNJ6, TRAV10, FRMPD1, SLC52A1, DDB2, PCDHA10, TCTN1, TEX13C, CYP2B6, MIPOL1, ZNF713, RPAP2, AL023806.1, PRSS27,
GUCY2GP, ITK, TSHZ2, MARCHF1, TMEM45B, CCDC30, SLC1A6, GCNT3, ACBD7, ASB18, FAM9B, RP11-166B2.1, CDH13, KLRD1, DISP2, SLC6A11, CHST6, INTU, TOGARAM1, ZNF850, MMAA, FER1L4, ESCO2, ADAMTS4, ONECUT3,
SLITRK2, CYB5R4, HES2, EVI5, GHR, CEP126, TTPA, RP11-46I8.1, ZBTB8A, GPR157, PTPN3, BEX5, TFAP4, CDKL5, CHST5, ATP1A4, CSPG4P12, RP11-111M22.2, CAMK2B, CATSPERB, ADGRG2, STK31, PDP2, CYP3A43, MINAR2
